Organism: Saccharomyces cerevisiae
Source: YeastEnrichr library InterPro Domains 2019
Set type: genes whose proteins contain a domain or belong to a family

Genes (46):
- ECM16 (ATP-dependent RNA helicase ECM16)
- BRR2 (ATP-dependent RNA helicase BRR2)
- MSS116 (ATP-dependent RNA helicase)
- MAK5 (ATP-dependent RNA helicase)
- SGS1 (ATP-dependent DNA helicase SGS1)
- YRF1-4 (Y' element ATP-dependent helicase protein 1 copy 4)
- HAS1 (ATP-dependent RNA helicase HAS1)
- DBP3 (RNA-dependent ATPase DBP3)
- MRH4 (ATP-dependent RNA helicase)
- YRF1-8 (Y' element ATP-dependent helicase protein 1 copy 8)
- DRS1 (putative ATP-dependent RNA helicase)
- YRF1-1 (Y' element ATP-dependent helicase protein 1 copy 1)
- PRP43 (DEAH-box ATP-dependent RNA helicase PRP43)
- DBP5 (ATP-dependent RNA helicase DBP5)
- DBP9 (ATP-dependent DNA/RNA helicase)
- YRF1-6 (Y' element ATP-dependent helicase protein 1 copy 6)
- PRP28 (mRNA splicing protein PRP28)
- ROK1 (RNA-dependent ATPase ROK1)
- DHH1 (DExD/H-box ATP-dependent RNA helicase DHH1)
- SLH1 (RNA helicase)
- DBP10 (ATP-dependent RNA helicase DBP10)
- PRP2 (DEAH-box RNA-dependent ATPase PRP2)
- DBP7 (putative ATP-dependent RNA helicase)
- DBP6 (putative ATP-dependent RNA helicase DBP6)
- DBP2 (DEAD-box ATP-dependent RNA helicase DBP2)
- PRP16 (DEAH-box RNA helicase PRP16)
- DED1 (DEAD-box ATP-dependent RNA helicase DED1)
- YRF1-7 (Y' element ATP-dependent helicase protein 1 copy 7)
- SUB2 (ATP-dependent RNA helicase SUB2)
- HFM1 (DNA helicase)
- DBP8 (ATP-dependent RNA helicase DBP8)
- YRF1-5 (Y' element ATP-dependent helicase protein 1 copy 5)
- RRP3 (RNA-dependent ATPase RRP3)
- FAL1 (ATP-dependent RNA helicase FAL1)
- SPB4 (ATP-dependent RNA helicase SPB4)
- DHR2 (RNA helicase)
- DBP1 (putative DEAD-box ATP-dependent RNA helicase DBP1)
- PRP5 (DEAD-box RNA helicase PRP5)
- TIF1 (translation initiation factor eIF4A)
- MTR4 (ATP-dependent RNA helicase MTR4)
- YRF1-2 (Y' element ATP-dependent helicase protein 1 copy 2)
- TIF2 (translation initiation factor eIF4A)
- HCA4 (RNA-dependent ATPase HCA4)
- SKI2 (SKI complex RNA helicase subunit SKI2)
- HRQ1 (ATP-dependent 3'-5' DNA helicase)
- YRF1-3 (Y' element ATP-dependent helicase protein 1 copy 3)

Gene list: DEAD/DEAH box helicase domain
